perinuclear endoplasmic reticulum membrane (GO:1990578)
Homo sapiens, miEAA, GO Annotations indirect mature

microRNAs (39):
hsa-miR-122-5p hsa-miR-124-3p hsa-miR-1267 hsa-miR-1307-3p hsa-miR-143-5p hsa-miR-203a-3p hsa-miR-218-5p hsa-miR-2467-5p hsa-miR-3133 hsa-miR-3188 hsa-miR-320e hsa-miR-3609 hsa-miR-3650 hsa-miR-3664-3p hsa-miR-367-5p hsa-miR-3689d hsa-miR-3975 hsa-miR-4316 hsa-miR-4423-5p hsa-miR-4463 hsa-miR-4476 hsa-miR-4494 hsa-miR-4511 hsa-miR-4638-5p hsa-miR-4695-3p
hsa-miR-485-5p hsa-miR-504-3p hsa-miR-548ah-5p hsa-miR-548az-5p hsa-miR-548t-5p hsa-miR-5582-5p hsa-miR-5698 hsa-miR-605-3p hsa-miR-6499-3p hsa-miR-6501-5p hsa-miR-6876-5p hsa-miR-6884-5p hsa-miR-744-3p hsa-miR-873-5p
